# Degeneration of the lateral corticospinal tracts

Organism: Homo sapiens
Source: DisGeNET, all sources
Class: Finding

Score 0.1 to 0.3 (21):
DCTN1 FUS NEFH PLP1 PRPH RTN2 SOD1 SPAST SPG7 VCP SQSTM1 SLC33A1 WASHC5 TARDBP TBK1 ATL1 SPG11 NIPA1 CPT1C C9orf72 CHCHD10

UMLS: C1846566
